Organism: Mus musculus
Source: miEAA, GO Annotations indirect mature

microRNAs (2):
mmu-miR-181a-5p, mmu-miR-340-5p

microRNA set: regulation of phospholipid catabolic process (GO:0060696)
